HP_FUNCTIONAL_ABNORMALITY_OF_THE_MIDDLE_EAR
Homo sapiens, MSigDB 2026.2.Hs, Human Phenotype Ontology

Functional abnormality of the middle ear. An abnormality of the function of the middle ear. [https://orcid.org/0000-0002-0736-9199]

Exact source: HP:0011452

Members (415):
MASP1, GRIP1, RECQL4, DNAI1, SCAPER, POLR1C, MAN2B1, TUB, AFF4, PCGF2, ARVCF, CHD7, ZNF408, TFAP2A, RNU6-8, SGMS2, NF1, TSR2, TSHZ1, SP7, FANCI, CLXN, FLNB, RIC1, GJA1,
APC2, FAM20C, COL2A1, VHL, PRPF6, ABCA4, GALNT2, PDE6G, SLC35C1, ZMYND10, ELMO2, PRPF31, CNOT3, TTC12, CASZ1, EYA1, OTOF, DNMT3A, AMER1, RAB23, ODAD3, CREBBP, ODAD2, IDH3A, CCDC39,
DHRS3, CFAP300, RGR, PIGB, FOXJ1, DNAI2, FSCN2, TGM1, DHODH, CACNA1B, DNAAF11, GP1BB, SF3B2, CTSK, DAW1, CCDC40, SULT2B1, NEK2, DNAAF2, IGBP1, ADAMTSL2, SOX9, HDAC8, PDE6A, ALX1,
PRPF3, FSD1L, ABCA12, DNAH11, DLG1, CC2D2A, CTNNB1, FAM149B1, LRAT, ANKRD11, TP63, SLC25A24, DLST, ARSL, SAG, KIAA0753, HLA-B, PDPN, IRF6, RPE65, SDR9C7, MERTK, CLRN1, DNAAF19, TXNL4A,
SEMA4A, POU3F4, JMJD1C, DNAAF4, PDE6D, TELO2, ARHGAP29, REEP6, RLBP1, SDHAF2, DNAL1, HLA-DRB1, BRD4, NSD2, ARHGEF38, PRPF8, NR2E3, VARS1, PGM3, SNRPB, TBX1, AMOTL1, CFAP20, TCOF1, DHDDS,
PTPN22, RPS23, FREM2, CREB3L1, CA4, CDK5RAP2, PDE6B, RNU6-9, BBS1, CPLANE1, KMT2D, DNAH1, PSMD12, HNRNPK, FGFRL1, CYP4F22, COMT, TMEM127, ALOXE3, RBP3, ARL3, POLR1B, LONP1, ZNF513, HAX1,
EIF5A, FH, DNAJB13, TMEM231, MAX, TWIST1, ZFX, MAK, NSD1, PORCN, IDH3B, PTBP1, MPDU1, ARL2BP, GRHL3, OFD1, ARL6, SDHA, FAM161A, CTNND1, CRB1, P4HA2, EP300, SH2B1, LRRC56,
SMC1A, POR, RP1L1, UBE4B, ADAMTS3, RET, PRDM16, COL11A2, DRC1, IMPG1, FGF10, DVL1, DNAAF1, BORCS5, NFIX, ALX3, SLC7A14, POLR1D, RNU5B-1, DRC4, COQ8B, SNRNP200, GMNN, DHX38, ERCC6,
HIRA, ALPK3, B3GALT6, FGFR2, NOG, KIF7, RNU4-2, EFTUD2, SDHC, TCTN3, HYDIN, ENPP1, RREB1, MYCN, POMGNT1, IMPDH1, RSPH4A, TAF11, TNFRSF11A, ODAD4, MAU2, SMC3, MSX1, FLT3LG, MCIDAS,
GSC, NOTCH2, TBX22, BBS2, PRORP, PTH1R, SIX1, CCNO, IMPG2, UFD1, NRL, SNF8, FLNA, NOTCH3, FBN1, BPTF, CDCA7, MDH2, PRDM5, SETD2, PDGFRA, SPEF2, AHI1, BMP2, RNU6-2,
TRPS1, SRCAP, DRC2, SEC24C, CNGB1, FANCF, ASPRV1, KIF1B, CDH11, BEST1, ODAD1, ELMOD3, LRP5, RAI1, RPS28, GJB2, SPATA7, SKI, EPAS1, GDF5, KCNAB2, SIX5, RP2, RAD21, FAT4,
TTC8, PRPH2, TULP1, ROM1, SPAG1, SOST, FGF9, NIPAL4, NEK1, RPS26, ZMPSTE24, SPEN, COL1A2, IFT88, HDAC4, ZNF469, GAS2L2, FOXL1, IFT140, MEOX1, UBB, LIPN, PRKCZ, HKDC1, RHO,
ZNF699, EDN1, PCARE, ZBTB20, TAF4, KLHL7, PAX1, USH2A, RP9, ALOX12B, ROBO1, RERE, RPGR, MED16, RP1, DCHS1, COBLL1, PROM1, FBXO22, DNAH5, CPLX1, IFT172, DNAH7, SDHB, LMNA,
HYAL2, NEK10, HSPG2, BMP4, COG1, BRWD1, ANKH, CRX, DOT1L, AMMECR1, GUCA1B, NME5, SDHD, IL11RA, AGBL5, ERCC8, MYH3, DLX4, NOTCH2NLC, CCBE1, MMP23B, RSPH9, PRRX1, GABRD, PRPF4,
EDNRA, AHR, FGFR3, DNAAF6, SAXO6, SLC25A11, DNAAF3, ABCC6, FBXW7, KDM6A, DDR2, RSPH1, CFAP221, SF3B4, CDH1, GDF6, NME8, RDH12, ACVR1, NECTIN1, CA2, LTBP3, PIK3C2A, STAC3, KICS2,
TOPORS, CFAP298, STK36, TMEM216, CHRNG, CERKL, HGSNAT, PRCD, TMEM67, HOXA2, GNPTAB, KIAA1549, CTBP1, AIFM1, CFAP74, PIGL, IFT43, CNGA1, FKBP14, SALL4, DIAPH3, CDHR1, RSPH3, EYS, CFAP418,
SMCHD1, LETM1, LUZP1, MAP3K7, FRAS1, DNAH9, DNAAF5, KIZ, EXT1, NAXD, RNU6-1, ARHGEF18, B3GLCT, ARID2, NIPBL
